Organism: Mus musculus
Source: Alliance of Genome Resources disease annotations
Further genes annotated only to more specific terms: 1090
Evidence codes: IEA electronic annotation

Associated genes (7):
- Foxp2 (forkhead box P2): implicated via orthology, IEA based on FoxP (Dme)
- Foxp3 (forkhead box P3): implicated via orthology, IEA based on FoxP (Dme)
- Bcl11b (B cell leukemia/lymphoma 11B): implicated via orthology, IEA based on Cph (Dme)
- Bcl11a (BCL11 transcription factor A): implicated via orthology, IEA based on Cph (Dme)
- Drd4 (dopamine receptor D4): implicated via orthology, IEA based on DRD4 (Hsa)
- Foxp1 (forkhead box P1): implicated via orthology, IEA based on FoxP (Dme)
- Foxp4 (forkhead box P4): implicated via orthology, IEA based on FoxP (Dme)

Disease: specific developmental disorder
A developmental disorder of mental health that categorizes specific learning disabilities and developmental disorders affecting coordination.
Identifier: DOID:0060038
Parent terms: is a developmental disorder of mental health
Child terms with annotated genes: fetal alcohol spectrum disorder (45); intellectual disability (957); communication disorder (86); stereotypic movement disorder (1); tic disorder (9); learning disability (15); Attention Deficit and Disruptive Behavior Disorders (67)
